Organism: Sus scrofa
Source: Gene Ontology annotations
Aspect: biological process
Evidence codes: IEA electronic annotation

Genes annotated directly (1):
- CFLAR (CASP8 and FADD like apoptosis regulator): involved in, IEA

Further genes annotated to more specific terms (3):
- ACTA1 (actin alpha 1, skeletal muscle)
- FRMD4B (FERM domain containing 4B)
- PROX1 (prospero homeobox 1)

GO term: skeletal myofibril assembly
The process whose specific outcome is the progression of the skeletal myofibril over time, from its formation to the mature structure. A skeletal myofibril is a myofibril specific to skeletal muscle cells.
Identifier: GO:0014866
Parent terms: is a myofibril assembly
Child terms with annotated genes: skeletal muscle thin filament assembly (3)
